HMDB Metabolites of Enzymes
Organism: Homo sapiens
Source: Harmonizome
Biomolecular interactions between metabolites and proteins, such as processing enzymes, curated from literature

CYP24A1 (Secalciferol)
MTR (Methylcobalamin; A cobalamin that has formula C63H91CoN13O14P. (Chemical Entities of Biological Interest Ontology, CHEBI_28115))
HSD11B2 (Glycyrrhetinic acid)
APOH, CRLS1, LCLAT1 (CL(20:4(5Z,8Z,11Z,14Z)/20:3(8Z,11Z,14Z)/18:2(9Z,12Z)/18:2(9Z,12Z)))
CMAS (CMP-N-glycoloylneuraminate)
ENPP2 (LysoPE(18:2(9Z,12Z)/0:0))
CYP2A6, CYP2C9, TK1, TK2, TYMP, TYMS (Floxuridine)
SLCO1B1 (Penicillamine)
ABCB1, ACE, SLC15A1, SLC15A2 (Cilazapril)
OPRD1, OPRK1, OPRM1 (Remifentanil; A piperidinecarboxylate ester that is methyl piperidine-4-carboxylate in which the hydrogen attached to the nitrogen is substituted by a 3-methoxy-3-oxopropyl group and the hydrogen at position 4 is substituted the nitrogen of N-propanoylaniline. (Chemical Entities of Biological Interest Ontology, CHEBI_8802))
CYP24A1, CYP27B1, CYP2R1, VDR (Calcidiol; A hydroxycalciol that is calciol in which the hydrogen at position 25 has been replaced by a hydroxy group. A prehormone resulting from the oxidation of calciol in the liver, it is further hydroxylated in the kidney to give calcitriol, the active form of vitamin D3. (Chemical Entities of Biological Interest Ontology, CHEBI_17933))
FMO1, FMO2, FMO3, FMO4, FMO5 (Tamoxifen; A stilbenoid that has formula C26H29NO. (Chemical Entities of Biological Interest Ontology, CHEBI_41774))
PON1, PON2, PON3 (4-Hydroxyphenyl acetate)
CHRM2, CHRNA2 (Metocurine)
GABRA1, KCNJ11, KCNJ8 (Thiamylal; A member of the class of barbiturates that is 2-thioxodihydropyrimidine-4,6(1H,5H)-dione substituted by a pentan-2-yl and prop-2-en-1-yl group at position 5. (Chemical Entities of Biological Interest Ontology, CHEBI_9536))
CYP2B6, CYP3A4, SCN1A (Permethrin; A cyclopropanecarboxylate ester in which the esterifying alcohol is 3-phenoxybenzyl alcohol and the cyclopropane ring is substituted with a 2,2-dichlorovinyl group and with gem-dimethyl groups. (Chemical Entities of Biological Interest Ontology, CHEBI_34911))
ACOT1, ACOT2, ACOT4, ACOT7 ((5Z,8Z,11Z,14Z,17Z)-Icosapentaenoyl-CoA; An unsaturated fatty acyl-CoA that results from the formal condensation of the thiol group of coenzyme A with the carboxy group of (5Z,8Z,11Z,14Z,17Z)-icosapentaenoic acid. It is a member of n-3 PUFA and by-product of alpha-linolenic acid metabolism. (Chemical Entities of Biological Interest Ontology, CHEBI_63539))
ADA, DCK, DGUOK, POLA1 (Nelarabine)
APOH, CRLS1, LCLAT1 (CL(22:6(4Z,7Z,10Z,13Z,16Z,19Z)/20:3(8Z,11Z,14Z)/18:2(9Z,12Z)/18:2(9Z,12Z)))
LCAT (Sterol; A 3-hydroxy steroid closely related to cholestan-3-ol. (Chemical Entities of Biological Interest Ontology, CHEBI_15889))
GBA3 (Acetone cyanohydrin)
IDO1 (D-Tryptophan; The D-enantiomer of tryptophan. (Chemical Entities of Biological Interest Ontology, CHEBI_16296))
ENPP2 (LysoPE(18:1(11Z)/0:0))
MPST, TST, TSTD1 (Thiocyanate; A pseudohalide anion obtained by deprotonation of the thiol group of thiocyanic acid. (Chemical Entities of Biological Interest Ontology, CHEBI_18022))
DHDH (D-Xylono-1,5-lactone; A xylonolactone that has formula C5H8O5. (Chemical Entities of Biological Interest Ontology, CHEBI_15867))
PTGS1, PTGS2 (Magnesium salicylate)
APOH, CRLS1, LCLAT1 (CL(18:2(9Z,12Z)/18:2(9Z,12Z)/18:1(11Z)/18:1(11Z)))
CYP3A4, SLC6A1 (Tiagabine)
NOS3 (Canavanine)
SLC22A11, SLC22A6, SLC22A7 (Glutaric acid; An alpha,omega-dicarboxylic acid that is a linear five-carbon dicarboxylic acid. (Chemical Entities of Biological Interest Ontology, CHEBI_17859))
